# secretory IgA immunoglobulin complex

Organism: Sus scrofa
Source: Gene Ontology annotations
Aspect: cellular component
Evidence codes: IEA electronic annotation

A polymeric IgA immunoglobulin complex that is complexed with one chain of secretory component (SC). Polymeric IgA is present in mucosal areas, having been transported via a transcytosis mechanism in mucosal epithelial cells relying on the polymeric Ig receptor, a portion of which then remains bound to the polymeric IgA as secretory component.

Genes annotated directly (1):
- JCHAIN (joining chain of multimeric IgA and IgM): part of, IEA

Identifier: GO:0071751
Synonyms: secretory IgA antibody; sIgA antibody
Parent terms: is a polymeric IgA immunoglobulin complex
Child terms with annotated genes: secretory dimeric IgA immunoglobulin complex (1)
